ZNF609 (zinc finger protein 609)
Homo sapiens, ChEA3, ARCHS4 co-expression library

Content: the 300 genes whose expression follows the factor's most closely across public RNA-seq samples

Co-expressed genes (300):
SRRM2, KMT2D, PRRC2A, PRRC2B, UBR4, HUWE1, CHD4, TRRAP, LARP1, TCF20, WNK1, HCFC1, ACIN1, SYNGAP1, STX19, HNRNPUL1, PRPF8, ARID1A, SRCAP, KDM5C, ILF3, SREBF2, SUPT6H, PRR12, CHD3,
EP300, ARHGAP35, ZC3H7B, SEC16A, BLTP2, SETD5, NCOR2, ABL1, PBX2, TNRC18, NSD1, KDM3B, NUFIP2, CNOT1, NSD2, UBR5, PLCG1, POM121, GTF2I, SNRNP200, RAI1, MACF1, SP1, GCN1, HERC2,
SFPQ, MED13L, HNRNPL, DDX17, POM121C, SYMPK, ATXN2L, YLPM1, EEF2, HECTD4, MTCL2, ACACA, INCENP, ATN1, SMARCC1, KMT2A, BAG6, BAZ2A, GOLGA2P7, RERE, LDB1, CIZ1, CIC, PTPRS, FBXL19,
CDC42BPB, U2AF2, MPRIP, ANKRD52, SF1, KMT2B, CREBBP, NUMA1, LENG8, GTF3C1, TRIP12, MDC1, NACC1, RCC2, SMG1, NOP9, CDK12, HNRNPU, POLR1A, VPS13D, CHD8, KPNB1, DYNC1H1, UBTF, CPSF7,
NR2C2, RNF169, ZMIZ1, GSK3B, SPEN, PTPN23, BCL9L, GNB1, POLE, PCNX3, TNPO2, KDM2A, INTS1, SMARCA4, TAF15, BAZ1B, GATAD2B, SUGP2, INPPL1, MTA1, ANKRD11, TRIO, GSE1, FUS, ZNF512B,
LSM14B, EIF4B, HIRA, SMCR8, ATXN7L3, SMG7, EIF4G1, GANAB, PKD1P1, MED12, HNRNPUL2-BSCL2, MLLT6, TAOK2, CARM1, PRKDC, MSI2, CKAP5, ABCC1, DDX42, MTA2, CABIN1, GATAD2A, LMNB1, RBM33, ANKRD17,
IGHD1-1, IGHD1-14, IGHD1-20, IGHD1-26, IGHD1-7, IGHD1OR15-1A, IGHD1OR15-1B, IGHD2-21, IGHD4-11, IGHD4-17, IGHD4-23, IGHD4-4, IGHD4OR15-4A, IGHD4OR15-4B, IGHD5-12, IGHD5-18, IGHD5-24, IGHD5-5, IGHD5OR15-5A, IGHD5OR15-5B, IGHD6-13, IGHD6-19, IGHD6-25, IGHD6-6, IGHD7-27,
IGHVIII-22-2, TRBD1, TRDD1, TRDD2, TRDD3, NMTRS-TGA3-1, CPSF1, ELOCP4, TRIM60P10Y, IPO7, URB1, INTS3, SPTAN1, ERF, MTOR, TRIM28, IGHD3OR15-3A, IGHD3OR15-3B, KRTAP5-14P, TSPY21P, HNRNPA3, ELOCP13, GLYR1, PSMB1, SIK2,
YWHAEP2, UQCR11, BPTF, SKI, SCRIB, TSPY16P, DVL3, FOXK1, AFF4, ANP32A, UBAP2L, TCF3, DAD1, ZNF664, FAM168B, PURB, YBX1, PRRC2C, MTND3P3, ELOCP9, PARK7, SMARCC2, SF3A1, SEC61B, CCDC85C,
PIEZO1, CAD, UGGT1, TET3, ZSWIM6, AP2B1, WIZ, CDY8P, STRN, GIGYF1, ASXL1, IGHD2OR15-2A, IGHD2OR15-2B, HYOU1, AFDN, EP400, WDR82, MTND1P11, HDGF, TRIM44, SBF1, GNG5, ALMS1, SELENON, PRKCSH,
TAF1, UPF1, POGZ, SSRP1, LMNB2, HNRNPUL2, ABCF1, BCR, NCAPD2, SKP1, RAD23B, NUP214, DAZAP1, SLC35E2B, NUP210, ARHGEF2, ARHGEF11, ZMIZ2, FBRSL1, SCAF1, LLGL1, MLLT1, NFE2L1, PSMA7, DIDO1,
MTND3P20, NUP153, ATP6V0E1, USP7, MAP4K4, SRP72P2, WDFY3, REXO1, SETD1A, STRN4, SLC7A1, COX14, IGKV2D-36, KMT2C, NDUFB8, MYH9, WASH5P, CAMSAP1, YEATS2, PI4KA, MEGF8, MDN1, DNM2, XPO1, ZSWIM8
